schwannomatosis
Homo sapiens, DISEASES (Jensen lab), knowledge channel; confidence from 1 to 5

A RASopathy characterized by the development of schwannomas or hybrid nerve sheath tumors.

Identifier: DOID:3204
Synonyms: congenital cutaneous neurilemmomatosis; neurilemmomatosis; neurinomatosis; SWN
Parent terms: is a RASopathy; is a neurilemmoma; is a neurofibromatosis
Child terms with annotated genes: vestibular schwannomatosis (1)

Genes annotated directly (3):
- LZTR1 (leucine zipper like post translational regulator 1): confidence 5, MedlinePlus
- NF2 (NF2, moesin-ezrin-radixin like (MERLIN) tumor suppressor): confidence 5, MedlinePlus
- SMARCB1 (SWI/SNF related BAF chromatin remodeling complex subunit B1): confidence 5, MedlinePlus
